Organism: Homo sapiens
Source: Enrichr library PFOCR Pathways 2023
Set type: genes read from a pathway figure of a published paper
Resource: https://pfocr.wikipathways.org/

Genes (11):
- EGR1 (early growth response 1)
- ERBB4 (erb-b2 receptor tyrosine kinase 4)
- SAV1 (salvador family WW domain containing protein 1)
- RUNX3 (RUNX family transcription factor 3)
- TAFAZZIN (tafazzin, phospholipid-lysophospholipid transacylase)
- MST1 (macrophage stimulating 1)
- LATS1 (large tumor suppressor kinase 1)
- EGFR (epidermal growth factor receptor)
- CBFB (core-binding factor subunit beta)
- LATS2 (large tumor suppressor kinase 2)
- RUNX2 (RUNX family transcription factor 2)

Set: PMC7227004 F1
Study: PMC7227004
